Organism: Xenopus laevis
Source: Alliance of Genome Resources disease annotations
Evidence codes: IEA electronic annotation

Associated genes (1):
- arhgef10l.L (Rho guanine nucleotide exchange factor 10 like L homeolog): implicated via orthology, IEA based on ARHGEF10L (Hsa)

Disease: ovarian endometrial cancer
An ovary epithelial cancer that has material basis in the endometrium and is located in the ovary.
Identifier: DOID:6212
Synonyms: endometrioid neoplasm of ovary; malignant ovarian endometrioid tumor; ovarian endometrioid neoplasm
Parent terms: is a ovary epithelial cancer; is a female reproductive endometrioid cancer
